CAP2
Homo sapiens, miEAA, NPInter mature

microRNAs (84):
hsa-miR-101-3p, hsa-miR-1226-3p, hsa-miR-1233-3p, hsa-miR-1237-3p, hsa-miR-1257, hsa-miR-126-3p, hsa-miR-1260a, hsa-miR-1260b, hsa-miR-1271-5p, hsa-miR-128-3p, hsa-miR-129-1-3p, hsa-miR-129-2-3p, hsa-miR-1290, hsa-miR-1295a, hsa-miR-138-1-3p, hsa-miR-139-3p, hsa-miR-146a-3p, hsa-miR-182-3p, hsa-miR-1911-3p, hsa-miR-193b-3p, hsa-miR-196a-3p, hsa-miR-1972, hsa-miR-200a-3p, hsa-miR-200b-3p, hsa-miR-200c-3p,
hsa-miR-202-3p, hsa-miR-203a-3p, hsa-miR-21-3p, hsa-miR-2114-3p, hsa-miR-2355-5p, hsa-miR-25-3p, hsa-miR-26a-2-3p, hsa-miR-26b-3p, hsa-miR-27a-3p, hsa-miR-27b-3p, hsa-miR-297, hsa-miR-299-3p, hsa-miR-302f, hsa-miR-3115, hsa-miR-3127-5p, hsa-miR-3128, hsa-miR-3149, hsa-miR-3157-5p, hsa-miR-3182, hsa-miR-3187-3p, hsa-miR-323a-3p, hsa-miR-323b-3p, hsa-miR-331-3p, hsa-miR-342-3p, hsa-miR-365a-3p,
hsa-miR-376a-5p, hsa-miR-382-3p, hsa-miR-424-3p, hsa-miR-4252, hsa-miR-4264, hsa-miR-4275, hsa-miR-4277, hsa-miR-4290, hsa-miR-452-3p, hsa-miR-493-3p, hsa-miR-505-3p, hsa-miR-511-5p, hsa-miR-513b-5p, hsa-miR-514a-3p, hsa-miR-544b, hsa-miR-548a-3p, hsa-miR-548f-3p, hsa-miR-548m, hsa-miR-548x-3p, hsa-miR-550a-3p, hsa-miR-552-3p, hsa-miR-553, hsa-miR-582-3p, hsa-miR-593-3p, hsa-miR-598-3p,
hsa-miR-600, hsa-miR-619-3p, hsa-miR-624-3p, hsa-miR-642a-5p, hsa-miR-644a, hsa-miR-875-3p, hsa-miR-885-3p, hsa-miR-96-3p, hsa-miR-98-5p
